autosomal recessive intellectual developmental disorder 59
Drosophila melanogaster, Alliance of Genome Resources disease annotations

An autosomal recessive intellectual developmental disorder that has material basis in homozygous mutation in the IMPA1 gene on chromosome 8q21.

Identifier: DOID:0081221
Synonyms: IMPA1-RELATED CONDITION; INTELLECTUAL DISABILITY, AUTOSOMAL RECESSIVE 59; mental retardation, autosomal recessive 59; MRT59
Parent terms: is a autosomal recessive intellectual developmental disorder
Evidence codes: IEA electronic annotation

Associated genes (5):
- CG9391 (uncharacterized protein): implicated via orthology, IEA based on IMPA1 (Hsa)
- CG17027 (uncharacterized protein): implicated via orthology, IEA based on IMPA1 (Hsa)
- CG17028 (uncharacterized protein): implicated via orthology, IEA based on IMPA1 (Hsa)
- CG17029 (uncharacterized protein): implicated via orthology, IEA based on IMPA1 (Hsa)
- CG17026 (uncharacterized protein): implicated via orthology, IEA based on IMPA1 (Hsa)
